Organism: Homo sapiens
Source: GeneSigDB
Tissue: Leukemia
Study organism: Human
Platform: Custom cDNA Array
Source paper: PMID 15896717, Table51

Genes (24):
- CASP3 (caspase 3)
- CASP8 (caspase 8)
- CD27 (CD27 molecule)
- CD40 (CD40 molecule)
- CD40LG (CD40 ligand)
- CD70 (CD70 molecule)
- CFLAR (CASP8 and FADD like apoptosis regulator)
- CRADD (CARD and death domain containing adaptor protein)
- LTA (lymphotoxin alpha)
- LTB (lymphotoxin beta)
- RIPK1 (receptor interacting serine/threonine kinase 1)
- SIVA1 (SIVA1 apoptosis inducing factor)
- TNF (tumor necrosis factor)
- TNFRSF10B (TNF receptor superfamily member 10b)
- TNFRSF18 (TNF receptor superfamily member 18)
- TNFRSF1A (TNF receptor superfamily member 1A)
- TNFRSF1B (TNF receptor superfamily member 1B)
- TNFRSF25 (TNF receptor superfamily member 25)
- TNFRSF8 (TNF receptor superfamily member 8)
- TNFSF10 (TNF superfamily member 10)
- TNFSF12 (TNF superfamily member 12)
- TNFSF4 (TNF superfamily member 4)
- TRADD (TNFRSF1A associated via death domain)
- ZFP36 (ZFP36 zinc finger CCCH-type)

Signature: Leukemia_Bal05_24genes
Table 5 Deregulation of TNFR-mediated apoptotic pathways in acutely HTLV-1 transformed cells
